Organism: Mus musculus
Source: miEAA, miRWalk GO mature

microRNAs (10):
mmu-miR-19b-3p, mmu-miR-219a-5p, mmu-miR-223-3p, mmu-miR-24-3p, mmu-miR-26a-5p, mmu-miR-27b-3p, mmu-miR-301b-3p, mmu-miR-34c-5p, mmu-miR-541-5p, mmu-miR-9-5p

microRNA set: GO0035051 cardiac cell differentiation
